Organism: Homo sapiens
Source: Gene Ontology annotations
Aspect: molecular function
Evidence codes: IEA electronic annotation

Genes annotated directly (2):
- SIRT7 (sirtuin 7): enables, IEA
- SIRT2 (sirtuin 2): enables, IEA

Further genes annotated to more specific terms (4):
- SIRT1 (sirtuin 1)
- SIRT3 (sirtuin 3)
- SIRT5 (sirtuin 5)
- SIRT6 (sirtuin 6)

GO term: NAD-dependent protein lysine deacylase activity
Catalysis of the reaction: N6-acyl-L-lysyl-[protein] + NAD+ + H2O = 2''-O-acyl-ADP-D-ribose + nicotinamide + L-lysyl-[protein].
Identifier: GO:0141218
Parent terms: is a acyltransferase activity, transferring groups other than amino-acyl groups; is a catalytic activity, acting on a protein; is a deacylase activity
Child terms with annotated genes: NAD-dependent protein lysine deacetylase activity (6); protein-succinyllysine desuccinylase activity (2); protein-glutaryllysine deglutarylase activity (2); NAD-dependent protein-lysine depropionylase activity (2)
